Reduction of cytosolic Ca++ levels
Rattus norvegicus, Reactome, Enrichment Map gene sets

Identifier: R-RNO-418359.1
Note: members projected from human orthologs

Genes (12):
Atp2a1 Atp2a2 Atp2a3 Atp2b1 Atp2b2 Atp2b3 Atp2b4 Calm3 Slc8a1 Slc8a2 Slc8a3 Sri
